GO term: inositol-2,4,5-triphosphate 5-phosphatase activity
Species: Candida albicans SC5314
Database: Gene Ontology annotations
Description: Catalysis of the reaction: 1D-myo-inositol 2,4,5-trisphosphate + H2O = 1D-myo-inositol 2,4-bisphosphate + phosphate.
Identifier: GO:1990640
Parent terms: is a inositol trisphosphate phosphatase activity
Aspect: molecular function
Evidence codes: IEA electronic annotation

Genes annotated directly (1):
- INP52: enables, IEA
